Set: TG(20:4(5Z,8Z,11Z,14Z)/22:0/20:5(5Z,8Z,11Z,14Z,17Z))
Species: Homo sapiens
Database: Harmonizome dataset HMDB Metabolites of Enzymes
Link: http://www.hmdb.ca/metabolites/HMDB54074
Set type: metabolite
Association: protein-metabolite associations by manual literature curation
Measurement: association by literature curation

Genes (34):
- LIPA (lipase A, lysosomal acid type)
- MTTP (microsomal triglyceride transfer protein)
- APOE (apolipoprotein E)
- CPT2 (carnitine palmitoyltransferase 2)
- PNPLA3 (patatin like domain 3, 1-acylglycerol-3-phosphate O-acyltransferase)
- LIPF (lipase F, gastric type)
- MGLL (monoglyceride lipase)
- PNLIPRP1 (pancreatic lipase related protein 1)
- APOA5 (apolipoprotein A5)
- MOGAT3 (monoacylglycerol O-acyltransferase 3)
- CES1 (carboxylesterase 1)
- DGAT1 (diacylglycerol O-acyltransferase 1)
- APOB (apolipoprotein B)
- PNLIPRP2 (pancreatic lipase related protein 2 (gene/pseudogene))
- CPT1B (carnitine palmitoyltransferase 1B)
- LIPG (lipase G, endothelial type)
- APOA4 (apolipoprotein A4)
- CPT1A (carnitine palmitoyltransferase 1A)
- CETP (cholesteryl ester transfer protein)
- APOA1 (apolipoprotein A1)
- PLB1 (phospholipase B1)
- LPL (lipoprotein lipase)
- PNLIP (pancreatic lipase)
- SLC27A1 (solute carrier family 27 member 1)
- CEL (carboxyl ester lipase)
- PNPLA4 (patatin like domain 4, phospholipase and triacylglycerol lipase)
- MOGAT1 (monoacylglycerol O-acyltransferase 1)
- MOGAT2 (monoacylglycerol O-acyltransferase 2)
- DGAT2 (diacylglycerol O-acyltransferase 2)
- P4HB (prolyl 4-hydroxylase subunit beta)
- CD36 (CD36 molecule (CD36 blood group))
- LIPC (lipase C, hepatic type)
- APOC3 (apolipoprotein C3)
- LIPE (lipase E, hormone sensitive type)
